Organism: Canis lupus familiaris
Source: Gene Ontology annotations
Aspect: molecular function
Evidence codes: IEA electronic annotation

Genes annotated directly (1):
- WNT5A (Wnt family member 5A): enables, IEA

GO term: chemoattractant activity involved in axon guidance
Any chemoattractant activity that is involved in axon guidance.
Identifier: GO:1902379
Synonyms: chemoattractant activity involved in axon pathfinding
Parent terms: is a chemoattractant activity
